Organism: Pseudomonas aeruginosa PAO1
Source: Gene Ontology annotations
Aspect: biological process
Evidence codes: IEA electronic annotation

Genes annotated directly (1):
- pcoB (copper resistance protein B): involved in, IEA

GO term: intracellular copper ion homeostasis
A homeostatic process involved in the maintenance of a steady state level of copper ions within a cell.
Identifier: GO:0006878
Synonyms: cellular copper ion homeostasis
Parent terms: is a intracellular monoatomic cation homeostasis; is a copper ion homeostasis
